mmu-miR-344h-5p
Mus musculus, DIANA-TarBase v9

Targets supported by HITS-CLIP (6):
- Kmt5a (lysine methyltransferase 5A)
- Pcyt1b (phosphate cytidylyltransferase 1, choline, beta isoform)
- Plxna2 (plexin A2)
- Sbno1 (strawberry notch 1)
- Smc1a (structural maintenance of chromosomes 1A)
- Srsf1 (serine and arginine-rich splicing factor 1)
